Organism: Homo sapiens
Source: Harmonizome
SNP-phenotype association p-values curated from published GWAS

## Schizophrenia or bipolar disorder
Genes: CACNA1C, MAD1L1, PIK3C2A, TTLL6

## Acute urticaria and angioedema (non-steroidal anti-inflammatory drug-induced)
Genes: ABI3BP, IFT43, RIMS1, RAD51B

## Metabolite levels (5-HIAA/ MHPG Ratio)
Genes: CCND3, ROBO2, ADAM12, PIEZO2

## Obesity and blood pressure
Genes: PAX5

## Non-obstructive azoospermia
Absence of any measurable level of sperm in his semen, resulting from a defect in the production of spermatozoa in the testes. Can be differentiated from obstructive azoospermia on the basis of testicular biopsy. (Human Phenotype Ontology, HP_0011961)
Genes: PLCH2, LOC100289473, SOX5, HLA-DRA

## Black vs. red hair color
disease cluster belonging to disease group other (Genetic Association Database)
Genes: HERC2, IRF4, CDK10, OCA2, SLC45A2, EXOC2

## Response to radiotherapy in cancer (late toxicity)
Genes: KCND3, ERLIN1, RBMS3, LY86-AS1

## Thoracic aortic aneurysms and dissections
Genes: FBN1

## Cholesterol
disease cluster belonging to disease group metabolic (Genetic Association Database)
Genes: CETP

## Colorectal cancer (diet interaction)
Genes: GATA3, ACOXL, MORC1, DPP6, PNMA8A

## Serum vitamin D-binding protein levels
Genes: GC, ST6GALNAC3

## Schizophrenia, bipolar disorder and depression (combined)
Genes: CAND1.11, MYO18B, IFT88, NPAS3

## Metabolite levels (Dihydroxy docosatrienoic acid)
Genes: LINC02915, SLC44A3, SHB, AAK1, NUP98, EYS

## Narcolepsy (age of onset)
Genes: HLA-DQB1

## Response to gemcitabine in pancreatic cancer
Genes: IL17F, DAPK1, PRB2

## Thyroid function
Physiological activity and functions of the highly vascular thyroid gland, such as producing the thyroid hormones which are concerned in regulating the metabolic rate of the body. (Experimental Factor Ontology, EFO_0004296)
Genes: PDE8B

## Plasma homocysteine levels (post-methionine load test)
Genes: CBS, PSPH, ALDH1L1-AS2, CPS1

## Hepatitis B (viral clearance)
Genes: HLA-DPA1, HLA-DPB1

## Breast cancer (menopausal hormone therapy interaction)
Genes: PLCG2

## Immune reponse to smallpox (secreted IL-12p40)
Genes: ARHGAP10, BCO2, GFRA3, PRR16, COL1A2

## Age of smoking initiation
Genes: GRIP1, ITPR2, EMC10

## Age-related macular degeneration (CNV)
Genes: ARMS2, CFH, CFB, C3

## Metabolite levels (5-HIAA)
Genes: SMG6, PCSK5, WWOX

## Retinol levels
Genes: FFAR4

## Conotruncal heart defects
A congenital malformation of the outflow tract of the heart. Conotruncal defects are thought to result from a disturbance of the outflow tract of the embryonic heart, and comprise truncus arteriosus, tetralogy of Fallot, interrupted aortic arch, transposition of the great arteries, and double outlet right ventricle. (Human Phenotype Ontology, HP_0001710)
Genes: SLC22A24, KCNJ4, PAPPA, SMCHD1

## Hypertension risk in short sleep duration
Genes: LRRC7, KDM4A, MYO1D

## Matrix metalloproteinase levels
Genes: WTAPP1, SLC24A3

## Life threatening arrhythmia
Genes: ENTREP2

## Lp (a) levels
disease cluster belonging to disease group metabolic (Genetic Association Database)
Genes: LPA, PLG, LPAL2

## Insulin-related traits
Genes: MSMO1, PTTG1, SLC10A6


Collection: GWAS Catalog SNP-Phenotype Associations
